Gene group: Unclassified non-nmda ionotropic glutamate receptors (IGLUR-NON-U)
Species: Drosophila melanogaster
Database: FlyBase gene groups
Identifier: FBgg0000120
Parent terms: subgroup of Ionotropic glutamate receptors (IGLUR)

Members (7):
- CG11155 (uncharacterized protein)
- clumsy (clumsy)
- Ekar (Eye-enriched kainate receptor)
- GluRIA (Glutamate receptor IA)
- GluRIB (Glutamate receptor IB)
- Grik (grik)
- KaiR1D (Kainate-type ionotropic glutamate receptor subunit 1D)
